Organism: Homo sapiens
Source: ChEA3, ARCHS4 co-expression library
Content: the 300 genes whose expression follows the factor's most closely across public RNA-seq samples

Co-expressed genes (300):
BEX1, PCSK1N, SCG5, LHX5, TUSC3, GGTLC3, PCSK2, BEX2, MAGED4B, CFC1, FXYD6, TUBA1A, KRT8P20, IGHVIII-47-1, CNIH2, TTR, SCG3, MAP6, TPBGL, INA, ELAPOR1, DPYSL4, CRMP1, CHGB, GCG,
TUBB2B, NME7, ATAT1, UNCX, NDN, PAFAH1B3, PTPRN2, BEX4, PTPRN, GDAP1L1, CRYBA2, TM4SF4, CD99, RIIAD1, ELAVL4, MAGED1, HSD11B1L, MAP1B, TRIM43CP, DPYSL5, OR7E149P, PEMT, SCG2, OR5H15, DYNLT2B,
RPS15AP38, IFT22, STMN4, GABARAPL3, CYSTM1, GPHN, NEUROD1, GABARAP, KLHDC9, PAK3, NACAD, CPE, GSTA4, MLLT11, REEP2, SSR4, ZSCAN18, TAGLN3, SCGN, GC, DNALI1, UCHL1, TUBB2A, PRAF2, NPIPA3,
NOL4, STMN2, MAPK10, TSPAN3, MACROH2A2, DNAJC12, RPL38P3, CUTA, MAGED4, EID1, YWHAQ, DDAH2, SEZ6L2, PNMA8A, KCNK16, LDOC1, NOVA1, NPDC1, PCDHA13, FAM229B, GNG3, BSCL2, RTL8C, GNAS, KIF5C,
JPT1, HNRNPA1P40, MORN4, SPECC1, KLHL35, ARVCF, FEZ1, TERF2IP, ATP6V0E2, TCEAL2, NBDY, RBP1, ST18, ARL3, PNMA1, NHLH1, LHX2, TMSB15A, SEC11C, GRM7, MAGEH1, TTC3, ZNF302, RNASEK, CELF5,
GABARAPL2, SYT5, DALRD3, PAX6, NOP9, CCDC74A, TMCO5A, TMEM35A, GNG4, ACTL6B, BLCAP, PFN2, RTN1, PCDHB2, SLC30A8, TLN1, GAREM2, BAIAP3, TUBB3, MPP3, QPCT, TTC8, APBB1, GAP43, ELAVL3,
DCTN3, HECW1, MSN, EIF1P6, FBLL1, FAM120A, BNIP3P1, TMEM169, GPM6A, TMEM59L, IQGAP1, GET1, CACFD1, ISY1-RAB43, INSM1, STMN3, TUBAP2, SYT11, SCRT1, SVBP, PAM, LRRIQ1, GTF2IP1, CCDC184, IFT43,
MLF1, APC2, SMIM24, CTXN1, RUFY3, FZD3, CDO1, HSPE1P5, BRSK2, LEMD1, SUPT6H, NKAIN4, TCTN1, CALY, FNBP1L, FEV, BRD3OS, PCDH17, P4HTM, WDR1, ZDHHC5, SLC7A8, ENO2, NAT14, RAB36,
MYH9, UBTFL10, DUSP26, FAM131C, H3P6, GNG2, GDAP1, GPC2, SNRPN, ATCAY, MAGED2, SCN3B, IFT27, LRRC59, APLP1, TMEM176B, SP1, TM7SF2, USP11, MORN2, KCNH8, PPP1R1A, GAD2, NGRN, TRAPPC4,
RHBDD2, ETF1, FLII, SLC2A4, SERF1B, KCNMB2, OAZ2, CETN2, PHF21B, HSBP1, PHYHIPL, SVOP, RND2, BEX5, ISLR2, IMMP1L, BARHL2, PRRG3, SCGB2A1, SEZ6L, BLTP2, MTMR7, EGFEM1P, GFOD2, NREP,
B9D1, U2AF2, NFASC, ACTR2, REC8, DENND6B, TMEM59, TMEM179, DTD1, UPF1, DTX3, ARX, TCEAL7, CELF3, MAP1LC3A, TMEM198, NAP1L3, CTNND2, BTBD17, RNFT2, BEX3, SPINT2, GGTLC2, CFAP36, RPH3AL,
TRIM25, DMRTC1B, IPO7, ZC2HC1A, EIF4G1, TCAF1, TMEM200B, NCAM1, RAB3B, RPL39P25, H3-3A, CCNO, ABCC8, ART1, ISL1, PGAP4, ACIN1, KCNA5, LYPD1, NAV1, STXBP1, HNRNPUL1, CEP126, MYO3A, TSTD1

Transcription factor: ZSCAN1 (zinc finger and SCAN domain containing 1)
